16670265-TableS1
Homo sapiens, Harmonizome dataset GeneSigDB Published Gene Signatures

Study: PMID:16670265
Link: http://genesigdb.org/genesigdb/signaturedetail.jsp?signatureId=16670265-TableS1
Set type: PubMedID
Association: gene-PubMedID associations by PubMedID of publication reporting gene signature
Measurement: association by data aggregation

Genes (80):
MAP7, HOXB5, SLC7A7, PBX3, COL1A1, FOXO1, ADGRB2, TSPAN32, GYPC, IFI27, DENND4B, GUCY1A1, TUBB2A, PIK3R4, SLC2A1, TMEM158, SFTPB, NBL1, AGT, PLIN2, LDAH, UGCG, S100P, TCF4, MAL,
CKMT1A, MIR22HG, HOXA10, CD3D, SELENBP1, S1PR1, DAPK1, BAHCC1, RGS16, SEMA3F, PALM2AKAP2, GLULP4, ENDOD1, FLT3, TACSTD2, NR2F2, TGM2, EZR, NRP1, HOXA4, SMG1, PMEPA1, FNTB, CDC42EP4, SKAP2,
TBXAS1, NFKB1, EML4, ISG20, FGFR1, PXDN, CNN3, HOXB2, FARP1, PMP22, VASN, NFKBIB, CTNNAL1, ANGPT1, AGRN, GLUL, SNX9, LCN2, SRPX, PLCG1, MSI2, TSPAN7, FHL2, WDR82, DMWD,
NFIB, ADGRE1, UGGT2, BCL11A, IL6ST
